Branchio-oculo-facial syndrome
Homo sapiens, Orphanet rare diseases and associated genes

A rare, dominantly inherited multiple congenital anomalies syndrome characterized by highly variable clinical phenotype involving the three main affected systems: branchial (cutaneous) defects, ophthalmic malformations and facial anomalies. Additional features can be present.

Identifier: ORPHA:1297
Parent terms: is a Orofacial clefting syndrome; is a Multiple congenital anomalies/dysmorphic syndrome without intellectual disability; is a Genetic multiple congenital anomalies/dysmorphic syndrome without intellectual disability

Associated genes (1):
- TFAP2A (transcription factor AP-2 alpha): disease-causing germline mutation(s), PMID:21634087 PMID:18423521
